Kinase: TGFBR1 (transforming growth factor beta receptor 1)
Organism: Homo sapiens
Source: PTMsigDB
Category: kinase substrate sites from in vitro kinase-to-phosphosite screens

Substrates and sites (63):
- ABCF1 (ATP binding cassette subfamily F member 1): S595
- AKAP8 (A-kinase anchoring protein 8): T681
- ALDOA (aldolase, fructose-bisphosphate A): S17; S354
- APEH (acylaminoacyl-peptide hydrolase): S185
- ATP5F1A (ATP synthase F1 subunit alpha): S52; S53
- BTF3 (basic transcription factor 3): S201
- CALU (calumenin): S69
- CAPRIN1 (cell cycle associated protein 1): T306
- CAST (calpastatin): S456
- CLIC1 (CLIC family member 1): T155
- CLTA (clathrin light chain A): S123
- CSE1L (chromosome segregation 1 like): S366
- CTPS1 (CTP synthase 1): S578
- DEK (DEK proto-oncogene): S197; S272
- DHX16 (DEAH-box helicase 16): S107
- DYNLL1 (dynein light chain LC8-type 1): S14
- EIF3E (eukaryotic translation initiation factor 3 subunit E): S442
- EIF5B (eukaryotic translation initiation factor 5B): S66
- G3BP1 (G3BP stress granule assembly factor 1): S149
- GPS1 (G protein pathway suppressor 1): S464
- GTF2F1 (general transcription factor IIF subunit 1): S305
- H7BZJ3: S1
- HDAC2 (histone deacetylase 2): S392
- HDLBP (high density lipoprotein binding protein): S35
- HSP90B1 (heat shock protein 90 beta family member 1): S306
- HSPA4 (heat shock protein family A (Hsp70) member 4): S414
- HSPA5 (heat shock protein family A (Hsp70) member 5): T648
- HSPD1 (heat shock protein family D (Hsp60) member 1): T105
- JPT1 (Jupiter microtubule associated homolog 1): S45
- KPNA4 (karyopherin subunit alpha 4): S60
- KRI1 (KRI1 homolog): S171
- MAP4 (microtubule associated protein 4): S643; S1151
- MAPK1IP1L (mitogen-activated protein kinase 1 interacting protein 1 like): S6
- MYH9 (myosin heavy chain 9): S1943
- NAA10 (N-alpha-acetyltransferase 10, NatA catalytic subunit): S201
- NACA (nascent polypeptide associated complex subunit alpha): S132; S166
- NAP1L4 (nucleosome assembly protein 1 like 4): S54
- P4HB (prolyl 4-hydroxylase subunit beta): S88
- PA2G4 (proliferation-associated 2G4): T386
- PGM1 (phosphoglucomutase 1): S477
- PKN2 (protein kinase N2): S542
- PODXL2 (podocalyxin like 2): S520
- PPP1R2 (protein phosphatase 1 regulatory inhibitor subunit 2): S121
- PSMA3 (proteasome 20S subunit alpha 3): S243
- PTGES3 (prostaglandin E synthase 3): S113
- RPLP0 (ribosomal protein lateral stalk subunit P0): S242
- RPS18 (ribosomal protein S18): T60
- SHTN1 (shootin 1): S473
- SQSTM1 (sequestosome 1): S276
- ST13 (ST13 Hsp70 interacting protein): S75
- STRAP (serine/threonine kinase receptor associated protein): S325
- TBC1D4 (TBC1 domain family member 4): S304
- TCOF1 (treacle ribosome biogenesis factor 1): S277; S87; S88
- TGFBR1 (transforming growth factor beta receptor 1): S310
- TIMM44 (translocase of inner mitochondrial membrane 44): S193
- TRMT112 (tRNA methyltransferase activator subunit 11-2): T118
- TUBB (tubulin beta class I): T55
- TXLNG (taxilin gamma): S86
- USP14 (ubiquitin specific peptidase 14): S457
- VIM (vimentin): S459; S299; T458
- YAP1 (Yes1 associated transcriptional regulator): T344
- YBX1 (Y-box binding protein 1): S313; S174
- ZRANB2 (zinc finger RANBP2-type containing 2): S188
